Organism: Caenorhabditis elegans
Source: Alliance of Genome Resources disease annotations
Evidence codes: IEA electronic annotation

Associated genes (3):
- daf-16 (Forkhead box protein O): marker via orthology, IEA based on Foxo4 (Rno)
- dop-3 (Dopamine receptor 3): implicated via orthology, IEA based on DRD2 (Hsa)
- dop-2 (Dopamine receptor 2): implicated via orthology, IEA based on DRD2 (Hsa)

Further genes annotated to more specific terms (30):
- nac-2 (Sodium-dependent high-affinity dicarboxylate transporter 2)
- rpt-4 (putative 26S proteasome regulatory subunit 10B)
- hda-3 (Histone deacetylase)
- C15H9.4 (Transmembrane and coiled-coil domains protein 2)
- hda-4 (Histone deacetylase 4)
- set-11 (SET domain-containing protein)
- hda-1 (Histone deacetylase 1)
- sams-3 (putative S-adenosylmethionine synthase 3)
- lgc-37 (Ligand-Gated ion Channel)
- nac-3 (Sodium-dependent high-affinity dicarboxylate transporter 3)
- sams-5 (putative S-adenosylmethionine synthase 5)
- nac-1 (Sodium-dependent low-affinity dicarboxylate transporter 1)
- metr-1 (putative methionine synthase)
- daf-2 (Insulin-like receptor subunit beta;Protein kinase domain-containing protein;receptor protein-tyrosine kinase)
- sams-1 (putative S-adenosylmethionine synthase 1)
- B0285.6 (putative transporter B0285.6)
- gab-1 (Gamma-aminobutyric acid receptor subunit beta)
- pbs-6 (Proteasome subunit beta type-1)
- sams-4 (putative S-adenosylmethionine synthase 4)
- seb-3 (G_PROTEIN_RECEP_F2_4 domain-containing protein)
- K02F3.2 (putative calcium-binding mitochondrial carrier K02F3.2)
- npr-24 (G-protein coupled receptors family 1 profile domain-containing protein)
- nmr-2 (Ionotropic glutamate receptor C-terminal domain-containing protein;PBPe domain-containing protein)
- ser-1 (G-protein coupled receptors family 1 profile domain-containing protein)
- rskn-1 (Putative ribosomal protein S6 kinase alpha-1;Ribosomal protein S6 kinase)
- lin-42 (PAS domain-containing protein;Period protein homolog lin-42)
- daf-18 (Phosphatidylinositol 3,4,5-trisphosphate 3-phosphatase and dual-specificity protein phosphatase daf-18)
- mod-5 (Transporter)
- unc-44 (AO66 ankyrin;Ankyrin-2;Trans-sialidase;UNC-44;ZU5 domain-containing protein)
- rho-1 (Ras-like GTP-binding protein rhoA)

Disease: alcohol-induced mental disorder
Disorders stemming from the misuse and abuse of alcohol.
Identifier: DOID:251
Synonyms: alcohol-induced disorder; alcohol-induced disorders
Parent terms: is a substance-induced psychosis; is a Alcohol-Induced Disorders, Nervous System
Child terms with annotated genes: fetal alcohol spectrum disorder (30); alcoholic psychosis (1)
